Transcription factor: ZKSCAN8 (zinc finger with KRAB and SCAN domains 8)
Species: Homo sapiens
Database: ChEA3 tissue library, pancreas
Content: genes co-expressed with the factor in samples of this tissue

Co-expressed genes (300):
CLASP1, UBR5, SCN8A, USP9X, NR2C2, KDM3B, NF1, AP1G1, ZMYM2, TNKS, MED14, ATG2B, TAOK1, PIK3C2A, USP34, WDR19, USP24, MED13, WDFY3, KIF1B, CDK12, HELZ, TECTA, NUFIP2, PCNX1,
GSK3B, NSD1, ZNF516, RICTOR, HIVEP1, BSN, RNF111, KDM3A, PIKFYVE, KIAA0753, UBR4, AFF4, RFX7, RIC1, ANKRD17, EP300, ZC3H11A, ARID2, CSNK1G1, DDX17, TNKS2, BTAF1, PHF3, PPP4R4, SMAD5,
BRAF, BLTP1, IKZF4, CNOT1, KIAA1549, ABI2, GPATCH2L, PRR14L, PHF21A, TP53BP1, SEC24A, DOP1A, WAC, MSL1, EMSY, ZNF507, ZBTB33, CHD8, SUPT20H, SNX25, DICER1, LCOR, PROSER1, SOX5, RBM26,
MAPK14, BCL9, SOS1, YLPM1, MRTFB, ZNF655, MYO16, SEC24B, UBAP2L, PSME4, MASP2, TRIM67, KIAA1958, FAM120B, TTC21B, PANK3, PCM1, IREB2, AVL9, PHF21B, GTF2I, MYSM1, PLAGL2, GATAD2B, DTNA,
ZC3H14, MLLT10, CECR2, ATXN7, KAT6A, ZNF318, ARCN1, HECTD4, MAML3, LATS1, UBN2, RELCH, PTAR1, RBM12B, ALMS1, VPS13D, FBXO38, MED23, MSI2, UNC80, RP11-216M21.1, RAB3B, CBX5, ZFYVE26, XRN1,
TENM1, TRIM33, CAPN7, APC, MED13L, YEATS2, SYNJ1, DENND4A, FRS2, AGFG1, LRP6, PHF8, TEAD1, RP11-104H15.12, POM121C, PTCH1, GAB1, CFAP91, USF3, PLAG1, CDC27, ITCH, ZDBF2, TAB3, TJP1,
HIVEP2, POU6F2, SETBP1, ARHGAP35, LMBR1, XPR1, MKLN1, ARFGEF1, QSER1, BCOR, NHLRC2, SALL2, REV3L, RABGAP1, MAP4K3, ZNF608, CCNT1, PUM2, HYDIN2, DSCAM, KANSL1, ACR, AFF1, YTHDC2, OTUD4,
ELL2, ALPK3, CLCN6, RPS6KA3, VEZF1, KMT2C, SETD5, UBR3, ZZEF1, ATP11B, MON2, BMPR1A, MTRNR2L12, PLEKHA1, NOVA2, LHX4, ANKFY1, RALGAPB, DCC, WNK1, MEGF11, PRKAB2, GTF2IP1, SCAF4, TET2,
TTC28, TUB, SMG1, NCOA6, PPP2R2B, COG6, ZBED6, SIN3A, CLCN5, ZMYM4, SATB1, MACF1, SF3B1, TBL1X, ZNF606, RNF150, HACD3, AGO2, ZKSCAN2, MYEF2, DPY19L3, CDON, FAM167A, PRPS1P2, ZNF462,
PHLPP2, PHF2, ZBTB39, CLASP2, SLC22A5, PPP2R1B, EYA3, TANC2, NUTM2HP, RFX3, SLC11A2, ATP2A2, PTPN21, CCDC93, HTT, KLHL15, ARHGEF12, WDFY2, MAPK4, AKAP6, VPS13C, RGPD6, TRAPPC11, RP11-573M3.3, GPR75,
TPP2, MTMR4, USP49, RBFOX2, OCLM, STXBP4, UBE4A, KIAA1671, SETD2, USP25, KCNT2, NUP153, CDH10, KCNJ9, CSNK2A2, NCBP3, MBD5, RIMKLB, MTMR3, AREL1, BRD7P4, SNX13, C1QTNF7, NCOA3, ZSCAN29,
BACH2, TPM3P1, SUGP2, DIS3, USP46, MEX3C, ARL10, TAF1, NCAM1, RALGAPA1, ZNF571, EML6, MEIS1, ST18, SMCR8, DMXL2, TCF20, CALM2P2, MMP16, ZNF555, FRMPD3, MFAP3, ENTPD4, TAS2R15P, RP11-537I16.2
